Transcription factor: FOXI1 (forkhead box I1)
Species: Homo sapiens
Database: ChEA3 tissue library, liver
Content: genes co-expressed with the factor in samples of this tissue

Co-expressed genes (300):
RP13-644M16.5, UGT2B26P, UMOD, RP11-468N14.3, RP13-644M16.1, UGT2A3, DEFA6, ANKRD36BP2, UGT1A9, UGT1A6, UGT1A10, UGT2B29P, UGT2B15, LYRM2, UGT1A4, ATP6V1G3, PROSER1, UGT2B17, FOXI2, UGT1A1, UGT2A1, USP40, RP11-468N14.7, FXYD4, ATP6V0A4,
RP11-704M14.2, SPOPL, RP11-468N14.1, UGT2B27P, CTD-2005D20.1, UGT1A2P, UGT2B7, RP11-468N14.5, SLC4A9, AC114812.5, RP11-1267H10.3, CLCNKB, SLC22A8, RP11-468N14.6, PAK5, RPL17P11, RP11-1267H10.1, UGT2A3P7, RP11-401E5.2, UGT2B4, RP11-1267H10.2, RP11-813N20.2, SLC22A6, RP11-468N14.09, AQP6,
UGT2B10, SLC12A1, RP11-690G19.4, RP11-1267H10.4, UGT1A11P, RP11-618I10.3, UGT1A3, CRTAC1, DNAJB3P, RP11-618I10.4, PENK, AQP2, PRSS27, RP11-790I12.6, MYLK3, RETNLB, TMPRSS15, MROH2A, RP11-468N14.11, MS4A12, RP11-468N14.4, RP11-790I12.4, DMRT2, RP13-644M16.4, RP11-618I10.1,
AC114812.10, SCGB2A1, UGT1A8, ZNF773, AC114812.9, C17orf78, C6orf58, UGT1A13P, RP13-644M16.2, MLN, GIP, RP11-289A15.1, TMEM213, RP11-738O11.12, LCT, MAL, RP11-738O11.9, ATP6V1B1, RP11-756D7.1, MIOX, RP11-468N14.10, NXPE4, SCGB2A2, RP13-213K19.1, RP11-443C10.3,
HNRNPA1P57, SLC22A2, CPB1, UGT2B11, SYT1, NBPF6, AFF3, WNK4, NPHS2, FAM27E2, CLCNKA, PTPRT, ABCC11, CLSTN2, SLC34A1, SLC5A1, HERC2P5, HERC2P8, MLPH, RP11-383B24.3, BRS3, SLC25A24P2, RP11-62L10.1, MUC16, BMPR1B,
TMEM174, EEF1GP6, TGIF1P1, RP11-188P8.3, RP11-467L19.11, CYP4F23P, RP11-543P15.1, NBPF4, SLC26A3, RP5-996D20.3, RP11-692E14.1, CELSR1, GNRHR2, PARP15, SLAMF6P1, MCF2L2, CFAP54, FTO, MRPS36P2, RP11-341G2.3, RP4-730D4.1, KRTAP5-8, FABP5P14, ZNF587, ZNF814,
ASB3, IGSF21, ACBD7, CYSLTR1, MTND5P24, RP11-281P11.1, MEP1B, VCF2, TMEM212, SLC26A7, C4orf36, SRARP, NPY1R, HSD11B2, MUC1, TTC6, NHSL2, XXBAC-BPG116M5.17, CHP2, DEFB131A, FRMPD3, LMX1B, DEFA5, MTDH, SPTBN5,
CEP126, MTND6P11, RP11-497H16.5, TMEM72, ZNF552, INPP5J, RET, HMGN1P36, PBX1, DTNA, XKR9, MYO7A, GSG1, INSYN2A, RASSF10, WDPCP, ODF2L, MYH11, MTND5P34, KLHL33, SLC15A2, DNTTIP2, NKX3-2, SYCP2, LLNLR-304A6.2,
IGKV2D-18, FABP7, RP11-346M5.1, SPC25, FCRL5, BCAS1, RP1, UGT1A12P, PATJ, LONRF2, TP53I11, C3orf52, NEDD4, MTND5P18, RP11-452D2.2, SLC12A3, CTSL3P, HTN1, MBOAT2, ARHGAP22, PAICSP7, TMPRSS11E, OR4B2P, ST6GALNAC2, RP11-153M7.3,
COL9A2, AUTS2, ORC4, SOD1P1, CHMP7, CLDN8, ELAPOR1, UGT1A5, FSIP2, BCL2, ARHGAP32, MTND5P30, CDY2A, UBXN2A, OPHN1, PAX8, ZNF587B, ADAMDEC1, SI, RP11-169E6.3, CIAPIN1P, DPY19L2P2, NBPF22P, FAM241A, MYOC,
CYCSP33, RHEX, TBC1D8B, SNX18P13, RP11-434D2.9, COL28A1, SFT2D2, KIF16B, RP11-19J5.1, KB-1562D12.2, CAPN13, SPDEF, CYP4Z2P, EDN3, MS4A8, OR4F13P, CCDC117, ANKRD20A11P, KRTAP4-16, RP11-278I4.1, MTND5P19, ATP9B, SLC2A11, KCNC4, RBP2,
RP11-548B3.3, OR4C1P, RP11-393B14.2, OTUD7B, TMEM255A, AC092568.1, IGHA2, GLIPR1L2, REG1A, SRGAP3, IFT122, RP11-402K9.1, RP11-216M21.1, CASZ1, SYT13, MORC4, HMGN1P11, SULT1B1, TMEM106A, ZC3H11D, GYG2P1, PRR36, DES, PPA2, AC007563.4
